Organism: Homo sapiens
Source: DisGeNET, all sources
Class: Disease or Syndrome

Score 0.3 or more (17):
RET, NRG1, BMI1, ECE1, EDN3, EDNRB, GDNF, CAVIN2, SEMA3C, UTP25, AFAP1-AS1, SEMA3D, MIR128-1, MIR195, MIR206, MIR218-1, LCT-AS1

Score 0.1 to 0.3 (1):
VRK2

Disease: Congenital Intestinal Aganglionosis
UMLS: C3661523
